Organism: Homo sapiens
Source: Harmonizome dataset TargetScan Predicted Nonconserved microRNA Targets
Set type: microRNA
Association: target gene-microRNA associations predicted using nonconserved miRNA seed sequences
Measurement: association by computational motif search

Genes (416):
USP13, EEF1E1, GLT8D1, ZC3H13, NOAZFP, CYP3A4, SPTLC2, IFFO2, EIF4E3, RSPH4A, ARPC1A, AKAP8, RNF6, CCDC87, SLC44A3, PLEKHB2, GRAMD1C, RBM41, B3GALT2, REG1A, TARS3, DDX21, GPR37, NDUFA6, HCFC1R1,
KCNN3, SLC35A5, TMEM9B, CXADR, BMX, IL2RA, SMARCA2, DDO, SMIM17, WASHC1, DNAL1, ITIH3, POLI, KDELR1, SYNRG, AGPAT4, NKAIN3, TLR8, EIF3A, GART, ALG10, ZNF22, CGREF1, DMRTA1, IFIH1,
SUCNR1, DCN, PPAN, DUSP11, HECW2, RFK, HARS2, DENND1B, CFAP58, ZSCAN12, BDNF, SIGLEC6, MMP26, NXF1, HS2ST1, MED1, SPAG17, TMEM53, PCCB, CD200R1, FNTA, MTARC1, SGIP1, RPL36A, RACGAP1,
DIRC1, LARS2, NAMPT, SPMIP9, SSPN, CNPY1, STOX2, CH25H, SETD5, KMT5B, RYR2, PCNX2, TAS2R20, MEPE, SKA3, SIM1, SULF2, ISCU, SLC71A1, NRCAM, H2BC18, CBLB, PHAF1, TNFRSF8, GCNT4,
ZNF48, RANBP6, CFAP300, SRPK1, ITGA9, CROCC, TMPRSS11F, STK17B, NIN, WDR89, DKK2, VCPKMT, CHST7, JAG1, NCKAP1, LEFTY2, TAX1BP1, BRMS1L, PTCD3, PRPS2, LETMD1, BARX2, API5, CDK17, FANCD2,
KRT6B, BMP3, AAR2, CAV1, ENTREP1, CD44, IL27RA, IGSF5, SMAD1, C1orf174, MAB21L3, DCLK1, CDYL, MAPK9, MOB1B, INPP5A, ZW10, ADAM22, LNPEP, MYNN, F5, WDR26, AP3M2, DLG1, TRIM17,
RNF186, ATP6V1B1, SHROOM3, SHPRH, MAMSTR, USP43, ZNF236, PKHD1, STIM2, RSL24D1, TMEM86B, PIK3R5, RXFP3, ALYREF, BNIPL, SLC44A1, SSTR1, NHEJ1, CCRL2, FHL5, TYRP1, AKAP10, TSPAN6, VIT, LHX4,
LCA5, ZNF473, RNF207, DNAJB12, SEC14L1, PCDH17, RB1CC1, MTHFD2, CCDC121, COMMD7, CCDC127, GPR17, IL26, C1QTNF8, CNP, KIF13A, DBX2, TUBB6, PROSER2, MTX3, TASP1, PRRC2C, CAPN7, TIMM21, APLP2,
CD2BP2, OPN5, PDE10A, NADK2, TLK1, RASA2, ADD3, GDE1, ARPC5L, CLCN4, HGF, RTKN2, SIX1, BHLHE22, XYLB, MLC1, LIX1, NHERF4, GPD2, PURB, PCNX3, FOXG1, MAK16, DEFB129, TSLIG1,
KIF9, PRKRA, PIGN, BAZ1A, SPRTN, RPL15, MEX3B, C7orf57, CBLN4, PHTF1, RAB11A, ZNF280D, PDIA6, ASB11, ZNF518A, HIPK4, PLCL1, CDC20B, HHLA2, RGS7, ADAM23, TIGD3, ZNF619, DDHD2, VASH2,
CD226, PDHX, TAGAP, SIGLEC14, NEIL3, GPR143, BIRC2, ERC2, SEC61A1, PPCS, FUBP3, B4GALT1, PARP11, RALGPS2, AHI1, GTF3C2, TBCD, NXPH2, KRTAP10-11, CRISPLD2, NCAPH2, TTYH3, WRN, FOXO1, CCDC198,
TXNDC9, PLEK, CHMP2B, SMIM14, CD40LG, RFXANK, AKR7A3, CSMD1, FAM204A, FOXN4, PIP5K1B, SCHIP1, TCAIM, IQCJ-SCHIP1, FKBP7, RAD9B, HPS4, RALGAPB, BMPR1A, ARMC2, NID2, RAD50, ACCS, AP1S1, EMC4,
GATA3, UBA2, ACSBG1, UBE4A, SECISBP2L, FUT2, BLOC1S6, RRBP1, LRP1B, TGFA, C5orf22, SLC38A1, CTAGE1, GZF1, HECW1, ADGRE5, RALYL, SGMS2, AKR7L, SBF2, CCNL1, ASPN, NECAB1, PASK, EBAG9,
MEIG1, NRG4, HPDL, RNASEL, TJP2, SLC60A2, CALCOCO1, CD180, SPPL3, ATF1, HACD3, SLC6A1, KLHL5, AGBL3, WFDC12, RMP64, ZFR, ACTL6A, GPN1, SUMO1, LRRC40, GCLC, GSDME, KIF26B, SIRAL2,
HHEX, MMP1, RILP, ERMN, YIPF1, MTAP, ENOSF1, RAPGEF5, CPPED1, HTR7, DLG3, ABLIM3, MGRN1, BTBD1, ITGA4, TNS4, TCAF2, JRK, DENND4C, ABI1, REG1B, TRPC5OS, KCNJ6, MYO16, ERAP2,
AASS, CDC37L1, SOX6, MTMR2, SNTN, MAP3K15, SNX16, FIGNL1, CYB5A, SHMT1, ZXDC, PLEKHG6, IL1RAP, CCDC169, PYM1, NR2E1, NXPE3, MACO1, ZNF674, NR3C1, TTLL6, SEMA5A, OAS3, SLC5A5, SLITRK1,
SPATA13, EHD1, PRKX, MRPS30, VCPIP1, SRSF10, CCDC146, MARCHF6, GYS1, DCDC2, ICE1, TPD52L3, MPIG6B, RNF19A, ZHX2, CDC42BPA

Gene list: hsa-miR-4277
Link: http://www.targetscan.org/cgi-bin/targetscan/vert_70/targetscan.cgi?mirg=hsa-miR-4277
